Gene list: Human Exc L6 FEZF2 KLK7
Species: Homo sapiens
Database: Enrichr library Allen Brain Atlas 10x scRNA 2021
Set type: marker genes of a cell type
Resource: https://portal.brain-map.org/

Up-regulated or higher (175):
WSCD2, THUMPD2, TTC29, ACTN2, KIF21B, LURAP1, ADAM9, LOC100128045, ELAPOR1, SET, UBE2QL1, LOC101927636, JAKMIP3, RAP1B, SPCS3, GNB4, FARP2, G2E3, COMMD2, NSMF, FLACC1, KCNIP3, ACAP3, LPCAT3, LINC01572,
IDH2, LOC646241, ANKRD19P, LRTM2, ASPHD2, CNTRL, FILIP1L, GARS1, ACTR3, LOC100130459, DPYSL4, PTGR3, FAM153A, CROCCP3, FANCL, SPATA2L, CNN3, OR3A1, MTM1, NSUN2, SOCS5, NSUN6, CELF2-AS1, FAM234B, NPHP4,
GOPC, EXTL3, NEURL1, DCUN1D2, PARVA, LOC101927400, SPEG, NRBP2, LOC401191, ECHDC1, LOC105374344, ZNF736, CBFB, GEMIN8, FILIP1, DGKH, CFAP92, CRLS1, NIPA1, LOC101928095, LOC105375383, P4HA1, LOC101927056, LOC440300, CDC23,
LOC105378763, HOMER2, POC1B, ANKRD24, KCNJ9, MFAP3, SLC8A2, ARF3, WDR47, DNAI4, ADCY5, PPP4R3A, ETS2, TMEM184B, FBXO16, UBE2Q2P1, SLC30A7, LINC00937, PCNT, VIPR1, MZT2A, MDFIC, GPCPD1, ATF7IP2, LOC105373568,
CEP89, CDK9, LOC101928067, SNX32, FAM120A2P, LOC101928217, SCG3, CX3CL1, LOC105376060, GOLGA7B, NT5C3A, ALDH7A1, SMS, LOC105378209, TMEM175, LOC100288430, SUSD6, CAVIN2-AS1, LOC105376320, TYW5, ANGPTL1, ZNF503, ABCA17P, SLC9D1, CYP46A1,
SOHLH1, GPD2, SELENON, GNPNAT1, PACRGL, COMT, SMURF2, SLC35D1, ZBTB44, C12orf76, ARHGAP39, SYCE1, SSBP4, PCSK7, TEF, SLC25A28, STX17, CDK5R1, CES4A, CCNYL1, ARK2C, TSHZ1, KIAA0753, STRN4, RO60,
ZNRF2, GSE1, HMGN1, DENND11, ZFTRAF1, LOC101928948, NUP85, UXS1, ARHGAP27P1, NIM1K, PARVB, YTHDC1, CAMKV, PGAP2, NUTM2F, ERCC6, EED, LOC202181, POLA1, PNPLA7, ACADVL, HAGH, LOC645544, VWA5B2, RAC1

Down-regulated or lower (11):
SRGAP3, KLHL32, QKI, TCF4, EPHA6, CNTN5, DAB1, FRMD5, KCTD16, CADM1, ATRNL1
